# acetylation

Organism: Homo sapiens
Source: Harmonizome dataset GeneRIF Biological Term Annotations
Set type: biological term
Association: gene-biological term associations from literature-supported statements describing functions of genes
Measurement: association by literature curation

Genes (469):
CCAR2, KRT8, NAT8, CDKN1C, EPAS1, PTGS2, TP53, ALDH2, IL4, DNMT1, SP1, ADAM19, TNFRSF10B, GZMB, MECOM, CIITA, SRSF2, HDAC11, GATA3, XRCC6, CREBBP, CTBP2, IL1B, IGFBP2, BTG2,
DNA2, IFI16, H1-1, NAT10, DACH1, H2AZ1, ANP32B, FOXP3, CARM1, CTNNB1, HNF4A, ING2, TRH, THBS1, SUB1, ONECUT1, CHUK, CDKN1A, PGD, IKZF3, CRTC2, SUPT20H, NFE2, GSK3B, MAP3K14,
RPS6KB1, PTGS1, BMAL1, TGFB1, ACLY, CTBP1, RASSF1, MAP3K1, NFE2L2, BRCA1, BRIP1, CYBB, TCF7L2, PSG5, ABCB1, NOTCH1, CAMP, XBP1, AKT1, CEBPB, MEF2A, CXCL10, NR4A1, KMT5A, MCL1,
NR0B2, SMARCB1, CD6, SETD7, ANXA2, SLC25A1, CHEK1, CDK8, TUBA1B, TP63, MGMT, NEDD9, KAT8, G6PD, PRLR, CCNA2, PKM, TNP2, SIRT3, ATG7, H4C16, TRIM29, SMAD7, RASSF2, CDKN2A,
TET2, FAAH, BMI1, ARL3, TPPP, STAT1, IL24, ELP3, COL1A2, KAT2B, RUNX1T1, GATA2, NR1I2, IL6, SENP1, PARP1, REST, IRF7, KAT2A, H1-3, GH1, CDC6, CCNT1, CDK7, SIRT1,
H2BC21, EGFR, FOS, CBX8, ANP32A, MDH1, IL13, NFKB2, AQP5, HLTF, ESRRA, BUB1B, PTGER2, NCOA2, ADIPOQ, AGT, MIR206, NOX1, PROM1, JADE1, NAA15, H3C14, CLOCK, MMP2, KLF5,
FSTL1, CCL26, MDM2, NEIL2, MSL3, SRY, HSPB6, MAX, MAML1, PLK2, JUP, MIR21, APEX1, ATAT1, RELA, GSTM1, NEUROD1, FOXO4, HBB, TNF, DHFR, H1-2, PPP1R2, CDT1, MAPK7,
THRB, SP3, PRL, TGFBR2, CCDC8, ARRB1, RAD1, HIPK2, H2AC20, DDX17, IRF1, TFF1, HSF1, HDAC8, VAMP7, MLLT3, HDAC7, AR, BRMS1, TAF5L, TCEA1, SOD2, PTEN, IGFBP1, CLU,
WRN, HDAC10, CYP46A1, CCND1, ATG5, MTA1, RUNX1, SNCA, PAX5, HDAC3, GLYATL2, KSR1, NFE4, GALNT2, TFAP2A, TNFSF10, MAPK14, RBBP4, HSPB1, NACC1, MBD2, CDK9, ARHGAP21, SET, KAT5,
KAT6B, ERBB2, KDM5B, MIP, AIRE, HDAC2, HUS1, HDAC4, ALOX15, DNTTIP2, MACROH2A1, CREB1, FEN1, MTA2, MAP9, FOXA1, CDKN2B, POLB, BRINP1, HPCA, MMP10, XPA, SRSF1, WIF1, SLC11A2,
MYC, CRYAB, TP53BP1, CCNT2, PSMC3, TADA3, MEN1, NOS3, MIR93, PAX3, B3GALT5, STAT3, HIF1A, UTP20, FOXA2, ALAS2, PABPC1, MYBBP1A, SMARCA2, NFATC1, FOXO1, STAT6, ATXN7, S100A10, PIAS4,
RICTOR, FOLH1, SLC25A4, BMP2, CDH1, EIF5A, H2AX, SPHK1, DHCR24, PDK2, HOXA9, NPM1, FOXO6, RPS6KA5, H3-3A, CD14, CPT1A, CFLAR, ERCC6, MME, ACSS2, HDAC9, USF1, RUNX2, CFH,
RET, PKLR, H1-4, SHC1, DROSHA, KCNAB2, NUCLEOLIN, AHCY, SMAD3, OGG1, EP300, NAT1, RGS4, NFKB1, SMYD2, ENHO, TP73, GSN, PIK3R1, RB1, NUPR1, GAPDH, HDAC6, FLI1, CUX1,
GRK2, KDR, OSBPL9, CASR, BACE1, CCL22, PTMA, MAPT, MTUS2, BAG6, KDM1A, IFNG, DDX5, TRIM50, NKX2-1, PCK1, PRF1, CSAG2, PRKCD, PLAAT3, CFL1, GLI2, SIRT2, MAP2K1, EED,
NPM3, SOD3, HMGB1, GSTP1, FRY, ATG12, MAPRE1, NCOR2, NAT2, CHEK2, IFNA1, ZBTB8A, MYCN, CXCL8, FGFR2, SOX2, MDM4, KMT5AP1, MSL1, LHCGR, IL5, E2F1, RPS19BP1, F13A1, DES,
TADA2A, MMP28, ING4, PPARGC1A, FMR1, FOXO3, ESCO1, FASLG, NFYA, RTN1, CTTN, STAR, TRIM16, BRPF1, BTAF1, EGR1, NR3C1, ATM, DOK1, DAXX, NELFB, KCNA5, ESR1, TBX5, KL,
PGR, GAS2L3, GADD45A, SLC2A5, UGT1A1, TRIM28, ETS1, CD1D, KAT7, NAA10, PYGO2, HSD11B2, SIN3A, MSL2, H3C15, AURKA, CD40, H1-5, HDAC1, SLC19A1, FFAR3, EOMES, ING1, BCL6, HTT,
PREX1, HSP90AA1, NFYB, GJA1, RECQL4, HAT1, THRA, PCNA, BMP4, F13B, KRAS, BLOC1S1, PRKACA, MIR192, BAX, TAF1, RARB, CRYAA, GCM1, HBP1, DKK1, EDN1, DOT1L, MAGEA2, H3-4,
HLA-G, CFTR, TUBA1A, PSMD10, RARA, MAGEB2, KAT6A, SMC3, ABL1, SKP2, IFNB1, HIC1, ID4, FGF2, TAP1, TLR2, YY1, FXN, YAP1
